# response to epinephrine

Organism: Escherichia coli K-12
Source: Gene Ontology annotations
Aspect: biological process
Evidence codes: IDA direct assay

Any process that results in a change in state or activity of a cell or an organism (in terms of movement, secretion, enzyme production, gene expression, etc.) as a result of an epinephrine stimulus. Epinephrine is a catecholamine that has the formula C9H13NO3; it is secreted by the adrenal medulla to act as a hormone, and released by certain neurons to act as a neurotransmitter active in the central nervous system.

Genes annotated directly (1):
- glrK (histidine kinase GlrK): acts upstream of or within, IDA PMID:30040820

Identifier: GO:0071871
Synonyms: response to adrenaline stimulus; response to epinephrine stimulus
Parent terms: is a response to chemical
